# ATP-dependent polynucleotide 5'-hydroxyl-kinase activity

Organism: Bos taurus
Source: Gene Ontology annotations
Aspect: molecular function
Evidence codes: IEA electronic annotation

Catalysis of the reaction: ATP + 5'-dephosphopolynucleotide = ADP + 5'-phosphopolynucleotide. The polynucleotide may be DNA or RNA.

Genes annotated directly (2):
- CLP1 (cleavage factor polyribonucleotide kinase subunit 1): enables, IEA
- NOL9 (nucleolar protein 9): enables, IEA

Further genes annotated to more specific terms (2):
- N4BP2 (NEDD4 binding protein 2)
- PNKP (polynucleotide kinase 3'-phosphatase)

Identifier: GO:0051734
Parent terms: is a polynucleotide 5'-hydroxyl-kinase activity
Child terms with annotated genes: ATP-dependent polydeoxyribonucleotide 5'-hydroxyl-kinase activity (4); ATP-dependent polyribonucleotide 5'-hydroxyl-kinase activity (2)
